# IL1R(WBbt:0004551)

Organism: Caenorhabditis elegans
Source: WormEnrichr library Anatomic Associations WormBase 2018
Set type: genes associated with an anatomical structure

Genes (17):
egl-4, pnc-1, aqp-5, goa-1, trpa-1, aqp-6, mir-124, mapk-15, unc-103, mec-6, inx-12, daf-9, srab-12, eat-4, inx-18, unc-7, ref-2
